microRNA set: STOM
Species: Homo sapiens
Database: miEAA, miRTarBase mature

microRNAs (11):
hsa-miR-124-3p, hsa-miR-4684-5p, hsa-miR-5009-3p, hsa-miR-6827-3p, hsa-miR-340-3p, hsa-miR-100-3p, hsa-miR-203a-3p, hsa-miR-516a-3p, hsa-miR-6771-3p, hsa-miR-7162-5p, hsa-miR-516b-3p
